# ZNF79 (zinc finger protein 79)

Organism: Homo sapiens
Source: ChEA3 tissue library, liver
Content: genes co-expressed with the factor in samples of this tissue

Co-expressed genes (300):
ZSCAN20, RHOQP1, ZNF845, HEATR5A, KTI12, PPEF2, URB2, ZNF805, RP11-173A8.2, RP5-1021I20.4, CBX5P1, RP11-665C16.1, ZNF45, BRMS1L, LRIF1, KPNA6, AC005086.3, KLHL11, ZW10, MTERF1, G2E3, MYL6BP1, ZSCAN12, MSANTD4, OBI1,
AREL1, DDX20, KDM4D, HMGB1P14, RP11-603K19.1, GPATCH3, EIF2S1, MED27, ACTR8, RP11-472I20.6, DPY19L2P3, SGO1, DHX57, ZNF222, EDRF1, NOL10, ZNF416, LRR1, DPRXP3, RP11-613C6.4, FANCM, RFXAP, AC011742.3, UTP15, RP11-160A9.3,
HECTD1, SAP30, NUS1P1, INSM2, RBM12B, OR7E100P, NRSN1, RPS16P5, SPTLC1, SUPT16H, SUMO2P8, BEND3, SMG1P6, PHB1P12, RP11-212D19.5, SPIN4, FREY1, ANKRD18EP, ERCC8, DPY19L2P4, RBM15, ALG1L13P, ZNF555, EIF1AD, ZNF225,
WDR3, MGAT2, ZNF887P, RP11-723O4.6, UBE2FP3, RALGAPA1P1, SLC2A3P4, WDR89, KLF4P1, RCC1, SLC71A2, RAB11FIP2, R3HCC1L, AL109923.1, SHQ1, ZKSCAN4, NUDT4B, NUDT4P2, SUGT1, SASS6, FBXO34, CTD-2540L5.9, HSPA14, WRN, CTB-20D2.1,
SRP54, ZNF227, BORA, TUBB8P1, AC084219.2, TDP1, NSUN3, TYW3, ZNF629, DNAJB13, EXOC5, RP11-1074O12.1, RP11-71H17.1, RP11-201O14.2, CTB-159G17.4, CPSF2, AC090945.1, SNRNP40, AC007327.6, BAZ1A, DNM1P47, TMEM260, DDB1, RPL23AP23, MTCO3P29,
PRIM2, SRGAP2D, EXD2, YBX1P1, PRMT5, SOCS4, PAX9, ANKRD13C, KLHL18, RP11-10K17.3, CSPG4P10, SNW1, MTND3P23, RPL7L1, CLP1, API5, PRORP, CTD-2116N17.1, RP11-330C7.3, ZNF398, ALG10, SEPTIN7P1, CHD8, GOLGA2P10, POLE2,
RP11-320L11.2, AC024937.2, HOXA1, WDR77, FBXO45, ERI1, HNRNPCP1, RP11-641C17.3, ZNF583, PDCL, GTPBP8, NUP133, ST13P10, CENPN, KRT18P7, MNAT1, HNRNPC, ODF2, BUD13, ALKBH8, VIRMA, WASHC2C, ST3GAL2, ALX3, CEBPZ,
RPL23AP2, EED, RIOX1, PGBD1, RP11-204M4.2, MED6, HAUS6, CTD-2522E6.4, FDPSP3, SNRPEP4, MRPS31P4, RP11-641C17.4, E2F4, RPL7AP2, PSMD7, MIS18BP1, TBC1D14, FBXO33, TAF5, FKBPL, LRRC63, MICB, DFFBP1, ZNF699, DNAJC27,
GS1-114I9.3, CCNJP2, ZSCAN32, GFOD3P, ASS1P12, GLE1, SNX18P4, TOE1, RP5-1163L11.2, ZFAT, AC087163.2, RAD54B, ZNF816, AASDHPPT, GAPVD1, ZNF410, XXCOS-LUCA11.5, CNOT10, ZNF77, PALB2, WDCP, PARG, ZNRF2P1, CSNK2A1, GAPDHS,
STRBP, SPRTN, RP11-18B3.3, TMPPE, CUL5, SCFD1, RP11-99A14.1, ZNF573, RP4-800G7.3, MRPL57P8, GBGT1, ZNF813, ZKSCAN2, ZNF57, RHOBTB2, ZNF235, ALKBH1, RP11-119F19.4, TNNI3K, TSTD3P, ZNF324B, RP11-767L7.2, ZNF550, DTD2, DENND6A,
TTF2, PSPC1, FAM53C, EXO5, NSFP1, DYRK3, SMG8, ZNF221, ZNF526, RP4-714D9.4, RP11-262H14.11, TOGARAM1, DNAJC9, TSR1, RP11-84C10.1, DPY19L1P2, CDC14A, UBR7, SMU1, ZBTB6, ZNF485, CEP85, KDM4A, UNC119B, AP5M1,
DNAI4, RP11-263C24.3, BMS1, CPSF3, RIMBP3C, RAD51B, TOMM40, FRG1JP, ZNF137P, RBM19, RP11-225N10.3, ZUP1, NVL, BEND3P3, SETP17, CTD-2179L22.1, FAM228A, RGP1, RIMBP3, OSTCP8, MTA2, MATN1, POP1, KIAA0586, HSPA8
